Organism: Aspergillus nidulans FGSC A4
Source: Gene Ontology annotations
Aspect: molecular function
Evidence codes: IBA biological aspect of ancestor; IEA electronic annotation; IMP mutant phenotype

Genes annotated directly (1):
- cpyA: enables, IMP PMID:21333188; IBA; IEA

Genes annotated directly: enables, IBA; IEA (4):
ANIA_01426 cp1 kex1 sxa2

GO term: serine-type carboxypeptidase activity
Catalysis of the hydrolysis of a single C-terminal amino acid residue from the C-terminus of a polypeptide chain by a catalytic mechanism that involves a catalytic triad consisting of a serine nucleophile that is activated by a proton relay involving an acidic residue (e.g. aspartate or glutamate) and a basic residue (usually histidine).
Identifier: GO:0004185
Synonyms: serine carboxypeptidase activity
Parent terms: is a carboxypeptidase activity; is a serine-type exopeptidase activity
